# patchy coloration WBPhenotype:0001029

Organism: Caenorhabditis elegans
Source: WormEnrichr library RNAi Phenotypes WormBase 2018
Set type: genes associated with a phenotype

Genes (105):
- Y41C4A.9 (Digestive organ expansion factor homolog)
- Y17G7B.18 (putative RNA methyltransferase Y17G7B.18)
- nst-1 (Guanine nucleotide-binding protein-like 3 homolog)
- C42C1.3 (Ovule protein)
- let-355 (RNA helicase)
- cox-16 (Cytochrome c oxidase assembly protein COX16 homolog, mitochondrial)
- ZK856.11 (putative RNA-binding protein EIF1AD)
- cec-2 (Chromo domain-containing protein)
- C27A2.12 (Histidine acid phosphatase)
- Y92H12BL.1 (TRAM domain-containing protein;Threonylcarbamoyladenosine tRNA methylthiotransferase)
- T14B4.19 (Tantalus domain-containing protein)
- pro-2 (Nucleolar complex protein 2 homolog)
- pigb-1 (Mannosyltransferase)
- F55F10.1 (Midasin;VWFA domain-containing protein)
- Y41D4B.11 (DUF1014-domain-containing protein)
- F37B12.3 (ditrans,polycis-polyprenyl diphosphate synthase)
- ZK856.19 (uncharacterized protein)
- pro-1 (Pre-rRNA-processing protein pro-1)
- F29A7.6 (Protein F29A7.6)
- Y49F6B.2 (Fcf2 pre-rRNA processing C-terminal domain-containing protein)
- marc-2 (RING-CH-type domain-containing protein)
- cam-1 (Tyrosine-protein kinase receptor cam-1)
- mdt-30 (Glutamine/asparagine-rich protein mdt-30)
- tag-151 (Pre-rRNA-processing protein TSR1 homolog)
- rbm-28 (RRM domain-containing protein)
- ZK1127.5 (putative RNA 3'-terminal phosphate cyclase-like protein)
- mask-1 (Ankyrin repeat and KH domain-containing protein mask-1;K Homology domain-containing protein)
- tsr-2 (Pre-rRNA-processing protein TSR2 homolog)
- sams-1 (putative S-adenosylmethionine synthase 1)
- rpb-6 (putative DNA-directed RNA polymerases I, II, and III subunit RPABC2)
- gpch-1 (G patch domain-containing protein 1 homolog)
- tftc-3 (TPR_REGION domain-containing protein)
- ulp-4 (Ubiquitin-like protease 4)
- arp-1 (Actin)
- cct-2 (T-complex protein 1 subunit beta)
- eea-1 (FYVE-type domain-containing protein)
- rsp-7 (putative splicing factor, arginine/serine-rich 7)
- Y77E11A.7 (Dynein heavy chain;Dynein heavy chain 1, axonemal;PHD finger protein 10;SET domain-containing protein)
- Y57A10A.27 (Armadillo repeat-containing protein 4)
- H06I04.3 (Putative rRNA methyltransferase;rRNA methyltransferase)
- rpl-10L (Large ribosomal subunit protein uL16)
- E03H4.8 (COPA/B second beta-propeller domain-containing protein)
- gtf-2H1 (BSD domain-containing protein)
- let-858 (Pre-mRNA-splicing factor CWC22 homolog)
- eat-3 (Dynamin-like GTPase OPA1, mitochondrial)
- rrp-8 (Ribosomal RNA-processing protein 8)
- dohh-1 (Deoxyhypusine hydroxylase)
- ufd-1 (Ubiquitin fusion degradation protein 1 homolog)
- pno-1 (RNA-binding protein pno-1)
- cct-8 (CCT-theta;T-complex protein 1 subunit theta)
- cct-4 (T-complex protein 1 subunit delta)
- ZK546.19 (uncharacterized protein)
- iff-2 (Eukaryotic translation initiation factor 5A-2)
- pdcd-2 (MYND-type domain-containing protein)
- rpl-34 (Large ribosomal subunit protein eL34)
- Y41D4B.4 (TPR-like protein)
- lpd-8
- rpl-5 (Large ribosomal subunit protein uL18)
- ifg-1 (MIF4G domain-containing protein)
- F25H8.2 (H/ACA ribonucleoprotein complex non-core subunit NAF1)
- crn-3 (Exosome complex component 10 homolog)
- eif-1 (SUI1 domain-containing protein)
- popl-4 (Ribonuclease P protein subunit p29)
- popl-7 (Protein kish)
- F07E5.5 (CCHC-type domain-containing protein)
- rpl-22 (Large ribosomal subunit protein eL22)
- F42A8.1 (uncharacterized protein)
- npp-21 (TPR_MLP1_2 domain-containing protein)
- gtf-2E1 (HTH TFE/IIEalpha-type domain-containing protein)
- B0250.7 (DUF4258 domain-containing protein)
- gss-1 (Glutathione synthetase)
- bop-1 (Ribosome biogenesis protein BOP1 homolog)
- snpc-1.1 (snRNA-activating protein complex subunit 1)
- T01B7.5 (Sas10 C-terminal domain-containing protein)
- nsun-1 (26S rRNA (cytosine-C(5))-methyltransferase nsun-1)
- ZK1127.4 (Protein BCCIP homolog)
- T22H9.1 (rRNA biogenesis protein RRP36)
- rbmx-2 (RRM domain-containing protein)
- toe-1 (HEAT repeat-containing protein 1 homolog)
- Y57E12AL.1 (Serine incorporator 1)
- rplp-2.2 (Large ribosomal subunit protein P2)
- mdt-4 (Mediator of RNA polymerase II transcription subunit 4)
- hlh-12 (Helix-loop-helix protein hlh-12)
- rpl-37A (Large ribosomal subunit protein eL43)
- cyh-1 (Cyclin-H)
- tln-1 (FERM domain-containing protein;I/LWEQ domain-containing protein;Talin central domain-containing protein)
- mop-25.2 (MO25-like protein 2)
- Y53C12B.1 (U3 small nucleolar RNA-associated protein 13 C-terminal domain-containing protein)
- sams-5 (putative S-adenosylmethionine synthase 5)
- nhr-61 (Nuclear hormone receptor family member nhr-61;Nuclear receptor)
- Y62E10A.24 (Ribonuclease P protein subunit p20)
- rps-15A (Ribosomal Protein, Small subunit)
- rpl-8 (Large ribosomal subunit protein uL2)
- K04C2.2 (DNA polymerase V)
- garr-1 (putative H/ACA ribonucleoprotein complex subunit 1-like protein)
- gakh-1 (Protein kinase domain-containing protein)
- pbs-3 (Proteasome subunit beta type-3)
- gldi-1 (NLE domain-containing protein;WD_REPEATS_REGION domain-containing protein)
- blmp-1 (B lymphocyte-induced maturation protein 1 homolog)
- mct-6 (Major facilitator superfamily (MFS) profile domain-containing protein)
- laat-1 (Lysosomal amino acid transporter 1)
- clec-205 (C-type lectin domain-containing protein)
- rps-29 (Small ribosomal subunit protein uS14)
- dpy-10 (Cuticle collagen dpy-10)
- crn-5 (Exosome complex component RRP46 homolog)
